Organism: Candida albicans SC5314
Source: Gene Ontology annotations
Aspect: molecular function
Evidence codes: IBA biological aspect of ancestor; IDA direct assay

Genes annotated directly (1):
- PRA1 (Pra1p): enables, IDA PMID:17277107; IBA

GO term: integrin binding
Binding to an integrin.
Identifier: GO:0005178
Parent terms: is a signaling receptor binding; is a protein-containing complex binding; is a cell adhesion molecule binding
